Short femoral neck
Homo sapiens, Human Phenotype Ontology gene annotations

An abnormally short femoral neck (which is the process of bone, connecting the femoral head with the femoral shaft).

Identifier: HP:0100864
Synonyms: Hypoplasia of the femoral neck; Hypoplastic femoral neck; Short femoral necks; Short neck of thighbone
Parent terms: is a Abnormal femoral neck morphology; is a Aplasia/Hypoplasia involving the femoral head and neck

Genes with this phenotype in their diseases (49):
- CCN6 (cellular communication network factor 6): Progressive pseudorheumatoid dysplasia (ORPHA:1159, occasional)
- EXOC6B (exocyst complex component 6B): spondyloepimetaphyseal dysplasia with joint laxity, type 3 (OMIM:618395)
- TRPV4 (transient receptor potential cation channel subfamily V member 4): spondyloepiphyseal dysplasia Maroteaux type (OMIM:184095, 7/7); Spondylometaphyseal dysplasia, Kozlowski type (ORPHA:93314, occasional); autosomal dominant brachyolmia (OMIM:113500)
- MMP9 (matrix metallopeptidase 9): metaphyseal anadysplasia 2 (OMIM:613073, 2/2)
- TONSL (tonsoku like, DNA repair protein): SPONASTRIME dysplasia (ORPHA:93357, frequent)
- CTC1 (CST telomere replication complex component 1): cerebroretinal microangiopathy with calcifications and cysts 1 (OMIM:612199)
- MATN3 (matrilin 3): multiple epiphyseal dysplasia type 5 (OMIM:607078, 1/1)
- PRG4 (proteoglycan 4): Camptodactyly-arthropathy-coxa-vara-pericarditis syndrome (ORPHA:2848, frequent)
- CFAP410 (cilia and flagella associated protein 410): axial spondylometaphyseal dysplasia (OMIM:602271)
- PEX5 (peroxisomal biogenesis factor 5): rhizomelic chondrodysplasia punctata type 5 (OMIM:616716, 1/4)
- DLK1 (delta like non-canonical Notch ligand 1): Kagami-Ogata syndrome due to paternal uniparental disomy of chromosome 14 (ORPHA:96334, occasional)
- BMPR1B (bone morphogenetic protein receptor type 1B): acromesomelic dysplasia 3 (OMIM:609441, 1/1)
- DDRGK1 (DDRGK domain containing 1): spondyloepimetaphyseal dysplasia, Shohat type (OMIM:602557)
- RAD21 (RAD21 cohesin complex component): Cornelia de Lange syndrome 4 (OMIM:614701, 1/2)
- MEG3 (maternally expressed 3): Kagami-Ogata syndrome due to paternal uniparental disomy of chromosome 14 (ORPHA:96334, occasional)
- MTX2 (metaxin 2): mandibuloacral dysplasia progeroid syndrome (OMIM:619127, 1/7)
- XYLT1 (xylosyltransferase 1): XYLT1-CDG (ORPHA:370930, frequent)
- COL9A1 (collagen type IX alpha 1 chain): Stickler syndrome, type 4 (OMIM:614134, 2/3)
- IHH (Indian hedgehog signaling molecule): acrocapitofemoral dysplasia (OMIM:607778, 6/6)
- PIK3C2A (phosphatidylinositol-4-phosphate 3-kinase catalytic subunit type 2 alpha): oculocerebrodental syndrome (OMIM:618440)
- MIR140 (microRNA 140): spondyloepiphyseal dysplasia, nishimura type (OMIM:618618, 2/2)
- SLC26A2 (solute carrier family 26 member 2): Multiple epiphyseal dysplasia type 4 (ORPHA:93307, occasional)
- TMEM67 (transmembrane protein 67): RHYNS Syndrome (OMIM:602152, 1/1)
- FGFR3 (fibroblast growth factor receptor 3): hypochondroplasia (OMIM:146000, 1/2); achondroplasia (OMIM:100800)
- IFT140 (intraflagellar transport 140): short-rib thoracic dysplasia 9 with or without polydactyly (OMIM:266920)
- AIFM1 (apoptosis inducing factor mitochondria associated 1): spondyloepimetaphyseal dysplasia, Bieganski type (OMIM:300232)
- LBR (lamin B receptor): regressive spondylometaphyseal dysplasia (OMIM:618019, 1/1)
- RSPRY1 (ring finger and SPRY domain containing 1): progressive spondyloepimetaphyseal dysplasia-short stature-short fourth metatarsals-intellectual disability syndrome (OMIM:616723, 5/5); Progressive spondyloepimetaphyseal dysplasia-short stature-short fourth metatarsals-intellectual disability syndrome (ORPHA:457395, very frequent)
- POP1 (POP1 ribonuclease P/MRP subunit): anauxetic dysplasia 2 (OMIM:617396)
- POC1A (POC1 centriolar protein A): short stature-onychodysplasia-facial dysmorphism-hypotrichosis syndrome (OMIM:614813)
- GNPNAT1 (glucosamine-phosphate N-acetyltransferase 1): rhizomelic dysplasia, Ain-Naz type (OMIM:619598, 3/3)
- FN1 (fibronectin 1): spondylometaphyseal dysplasia, 'corner fracture' type (OMIM:184255)
- CANT1 (calcium activated nucleotidase 1): Desbuquois dysplasia 1 (OMIM:251450); multiple epiphyseal dysplasia 7 (OMIM:617719, 1/1)
- BNIP1 (BCL2 interacting protein 1): spondyloepiphyseal dysplasia, Holling type (OMIM:621345, 2/2)
- MBTPS1 (membrane bound transcription factor peptidase, site 1): spondyloepiphyseal dysplasia, kondo-fu type (OMIM:618392, 1/1)
- NANS (N-acetylneuraminate synthase): spondyloepimetaphyseal dysplasia, Genevieve type (OMIM:610442)
- CCN2 (cellular communication network factor 2): spondyloepimetaphyseal dysplasia, Li-Shao-Li type (OMIM:621099, 2/2)
- B3GALT6 (beta-1,3-galactosyltransferase 6): spondyloepimetaphyseal dysplasia with joint laxity, type 1, with or without fractures (OMIM:271640)
- COMP (cartilage oligomeric matrix protein): Pseudoachondroplasia (ORPHA:750, occasional); multiple epiphyseal dysplasia type 1 (OMIM:132400)
- SHOX (SHOX homeobox): Langer mesomelic dysplasia (OMIM:249700); Langer mesomelic dysplasia (ORPHA:2632, very frequent)
- COL2A1 (collagen type II alpha 1 chain): spondylometaphyseal dysplasia, 'corner fracture' type (OMIM:184255); Spondylometaphyseal dysplasia, Schmidt type (ORPHA:93316, occasional); spondyloepiphyseal dysplasia with metatarsal shortening (OMIM:609162); 1 more
- SLC39A13 (solute carrier family 39 member 13): SLC39A13-related spondylodysplastic Ehlers-Danlos syndrome (ORPHA:157965, frequent); Ehlers-Danlos syndrome, spondylodysplastic type, 3 (OMIM:612350)
- SLC10A7 (solute carrier family 10 member 7): short stature, amelogenesis imperfecta, and skeletal dysplasia with scoliosis (OMIM:618363)
- CHD4 (chromodomain helicase DNA binding protein 4): Sifrim-Hitz-Weiss syndrome (OMIM:617159)
- CHST3 (carbohydrate sulfotransferase 3): spondyloepiphyseal dysplasia with congenital joint dislocations (OMIM:143095)
- RUNX2 (RUNX family transcription factor 2): cleidocranial dysplasia 1 (OMIM:119600)
- RTL1 (retrotransposon Gag like 1): Kagami-Ogata syndrome due to paternal uniparental disomy of chromosome 14 (ORPHA:96334, occasional)
- TRAPPC2 (trafficking protein particle complex subunit 2): Spondyloepiphyseal dysplasia tarda (ORPHA:93284, occasional); spondyloepiphyseal dysplasia tarda, X-linked (OMIM:313400, 1/1)
- SLC13A1 (solute carrier family 13 member 1): hyposulfatemia with skeletal dysplasia (OMIM:621654, 2/2)
